# lymphoproliferative syndrome 2

Organism: Rattus norvegicus
Source: Alliance of Genome Resources disease annotations
Evidence codes: IEA electronic annotation

A lymphoproliferative syndrome characterized by autosomal recessive inheritance, persistent symptomatic Epstein-Barr virus-associated viremia, hypogammaglobulinemia, and impairment in specific antibody function and that has material basis in homozygous mutation in the CD27 gene on chromosome 12p13.

Associated genes (1):
- Cd27 (CD27 molecule): implicated via orthology, IEA based on CD27 (Hsa)

Identifier: DOID:0060708
Synonyms: CD27 deficiency; LPFS2
Parent terms: is a autosomal recessive disease; is a lymphoproliferative syndrome
